Organism: Homo sapiens
Source: GeneSigDB
Tissue: Leukemia
Study organism: Human
Platform: affy_HG-U95Av2
Source paper: PMID 12086872, Table12c1

Genes (92):
- CEBPD (CCAAT enhancer binding protein delta)
- SON (SON DNA and RNA binding protein)
- ACTL6A (actin like 6A)
- CMC4 (C-X9-C motif containing 4)
- SMS (spermine synthase)
- TPGS2 (tubulin polyglutamylase complex subunit 2)
- SNRNP70 (small nuclear ribonucleoprotein U1 subunit 70)
- CNTRL (centriolin)
- RYBP (RING1 and YY1 binding protein)
- ATP5PF (ATP synthase peripheral stalk subunit F6)
- SOD1 (superoxide dismutase 1)
- PSMD10 (proteasome 26S subunit, non-ATPase 10)
- PPM1A (protein phosphatase, Mg2+/Mn2+ dependent 1A)
- TKT (transketolase)
- CTR9 (CTR9 component of Paf1/RNA polymerase II complex)
- CYB5A (cytochrome b5 type A)
- BCAP31 (B cell receptor associated protein 31)
- CALM1 (calmodulin 1)
- UGDH (UDP-glucose 6-dehydrogenase)
- HDAC1 (histone deacetylase 1)
- PCDH9 (protocadherin 9)
- ERGIC3 (ERGIC and golgi 3)
- SCML2 (Scm polycomb group protein like 2)
- UBA7 (ubiquitin like modifier activating enzyme 7)
- SREBF1 (sterol regulatory element binding transcription factor 1)
- TMT1A (thiol methyltransferase 1A)
- ETS2 (ETS proto-oncogene 2, transcription factor)
- LPXN (leupaxin)
- UBR2 (ubiquitin protein ligase E3 component n-recognin 2)
- STAT6 (signal transducer and activator of transcription 6)
- PDE8A (phosphodiesterase 8A)
- ZNF91 (zinc finger protein 91)
- MX1 (MX dynamin like GTPase 1)
- GBE1 (1,4-alpha-glucan branching enzyme 1)
- COX5A (cytochrome c oxidase subunit 5A)
- SYK (spleen associated tyrosine kinase)
- BTF3P12 (basic transcription factor 3 pseudogene 12)
- FOS (Fos proto-oncogene, AP-1 transcription factor subunit)
- TMED10 (transmembrane p24 trafficking protein 10)
- RBM5 (RNA binding motif protein 5)
- NOP2 (NOP2 nucleolar protein)
- UCKL1 (uridine-cytidine kinase 1 like 1)
- UBE2G2 (ubiquitin conjugating enzyme E2 G2)
- BTAF1 (B-TFIID TATA-box binding protein associated factor 1)
- TUFM (Tu translation elongation factor, mitochondrial)
- POU4F1 (POU class 4 homeobox 1)
- SNRPA (small nuclear ribonucleoprotein polypeptide A)
- PPM1G (protein phosphatase, Mg2+/Mn2+ dependent 1G)
- LGALS9C (galectin 9C)
- YJU2B (YJU2 splicing factor homolog B)
- NCBP2 (nuclear cap binding protein subunit 2)
- GNG7 (G protein subunit gamma 7)
- CAPZB (capping actin protein of muscle Z-line subunit beta)
- CEP135 (centrosomal protein 135)
- SATB1 (SATB homeobox 1)
- CHD9 (chromodomain helicase DNA binding protein 9)
- HUWE1 (HECT, UBA and WWE domain containing E3 ubiquitin protein ligase 1)
- ZHX2 (zinc fingers and homeoboxes 2)
- COMT (catechol-O-methyltransferase)
- RAG1 (recombination activating 1)
- MORC3 (MORC family CW-type zinc finger 3)
- PFDN5 (prefoldin subunit 5)
- SF3A1 (splicing factor 3a subunit 1)
- FNDC3A (fibronectin type III domain containing 3A)
- MYL12A (myosin light chain 12A)
- RUNX1 (RUNX family transcription factor 1)
- PNP (purine nucleoside phosphorylase)
- AFG3L2 (AFG3 like matrix AAA peptidase subunit 2)
- PRIM2 (DNA primase subunit 2)
- PMP2 (peripheral myelin protein 2)
- AKAP12 (A-kinase anchoring protein 12)
- HSF1 (heat shock transcription factor 1)
- PSMC1 (proteasome 26S subunit, ATPase 1)
- MYO18A (myosin XVIIIA)
- RB1 (RB transcriptional corepressor 1)
- FYN (FYN proto-oncogene, Src family tyrosine kinase)
- MARCKS (myristoylated alanine rich protein kinase C substrate)
- PROM1 (prominin 1)
- ASF1A (anti-silencing function 1A histone chaperone)
- CASP4 (caspase 4)
- SUMO3 (small ubiquitin like modifier 3)
- EVI2B (ecotropic viral integration site 2B)
- STK25 (serine/threonine kinase 25)
- SAXO6 (stabilizer of axonemal microtubules 6)
- CDC16 (cell division cycle 16)
- RPS6KA3 (ribosomal protein S6 kinase A3)
- EIF3K (eukaryotic translation initiation factor 3 subunit K)
- EIF3I (eukaryotic translation initiation factor 3 subunit I)
- CAPN3 (calpain 3)
- STAG2 (STAG2 cohesin complex component)
- SELL (selectin L)
- ADRM1 (ADRM1 26S proteasome ubiquitin receptor)

Signature: Leukemia_Yeoh02_96genes
Table 12c. Genes selected by CFS: Hyperdiploid >50
